pentacyclic triterpenoid biosynthetic process
Arabidopsis thaliana, Gene Ontology annotations

The chemical reactions and pathways resulting in the formation of pentacyclic triterpenoid compounds, terpenoids with six isoprene units and 5 carbon rings.

Identifier: GO:0019745
Synonyms: pentacyclic triterpenoid anabolism; pentacyclic triterpenoid biosynthesis; pentacyclic triterpenoid formation; pentacyclic triterpenoid synthesis
Parent terms: is a triterpenoid biosynthetic process; is a pentacyclic triterpenoid metabolic process
Aspect: biological process
Evidence codes: IDA direct assay

Genes annotated directly (1):
- CAS1 (cycloartenol synthase 1): acts upstream of or within, IDA PMID:7505443
